Phenotype: Decreased activity of mitochondrial complex III
Species: Homo sapiens
Database: Human Phenotype Ontology gene annotations
Description: A reduction in the activity of the mitochondrial respiratory chain complex III, which is part of the electron transport chain in mitochondria.
Identifier: HP:0011924
Parent terms: is a Decreased activity of mitochondrial respiratory chain

Genes with this phenotype in their diseases (49):
- NDUFS4 (NADH:ubiquinone oxidoreductase subunit S4): mitochondrial complex I deficiency, nuclear type 1 (OMIM:252010, 2/2)
- SLC25A4 (solute carrier family 25 member 4): mitochondrial DNA depletion syndrome 12A (cardiomyopathic type), autosomal dominant (OMIM:617184, 2/2)
- GUK1 (guanylate kinase 1): mitochondrial DNA depletion syndrome-21 (OMIM:621071, 2/2)
- ISCU (iron-sulfur cluster assembly enzyme): hereditary myopathy with lactic acidosis due to ISCU deficiency (OMIM:255125, 1/1)
- TTC19 (tetratricopeptide repeat domain 19): mitochondrial complex III deficiency nuclear type 2 (OMIM:615157, 4/4)
- TXN2 (thioredoxin 2): Combined oxidative phosphorylation defect type 29 (ORPHA:478029, very frequent); combined oxidative phosphorylation deficiency 29 (OMIM:616811)
- MRPS16 (mitochondrial ribosomal protein S16): combined oxidative phosphorylation defect type 2 (OMIM:610498, 1/1)
- NSUN3 (NOP2/Sun RNA methyltransferase 3): combined oxidative phosphorylation deficiency 48 (OMIM:619012, 1/1)
- C1QBP (complement C1q binding protein): combined oxidative phosphorylation deficiency 33 (OMIM:617713, 4/4)
- AGK (acylglycerol kinase): Sengers syndrome (OMIM:212350, 2/2)
- TK2 (thymidine kinase 2): mitochondrial DNA depletion syndrome, myopathic form (OMIM:609560)
- UQCC3 (ubiquinol-cytochrome c reductase complex assembly factor 3): mitochondrial complex III deficiency nuclear type 9 (OMIM:616111, 1/1)
- MRPS14 (mitochondrial ribosomal protein S14): combined oxidative phosphorylation deficiency 38 (OMIM:618378, 1/1)
- EARS2 (glutamyl-tRNA synthetase 2, mitochondrial): leukoencephalopathy-thalamus and brainstem anomalies-high lactate syndrome (OMIM:614924, 1/1)
- TRMT5 (tRNA methyltransferase 5): combined oxidative phosphorylation defect type 26 (OMIM:616539, 1/2)
- QRSL1 (glutaminyl-tRNA amidotransferase subunit QRSL1): combined oxidative phosphorylation deficiency 40 (OMIM:618835, 4/7)
- UQCRQ (ubiquinol-cytochrome c reductase complex III subunit VII): mitochondrial complex III deficiency nuclear type 4 (OMIM:615159, 3/3)
- GATC (glutamyl-tRNA amidotransferase subunit C): combined oxidative phosphorylation deficiency 42 (OMIM:618839)
- TAMM41 (TAM41 mitochondrial translocator assembly and maintenance homolog): combined oxidative phosphorylation deficiency 56 (OMIM:620139, 1/2)
- CARS2 (cysteinyl-tRNA synthetase 2, mitochondrial): Combined oxidative phosphorylation defect type 27 (ORPHA:477774, frequent); combined oxidative phosphorylation defect type 27 (OMIM:616672, 1/1)
- CRLS1 (cardiolipin synthase 1): combined oxidative phosphorylation deficiency 57 (OMIM:620167, 1/1)
- TSFM (Ts translation elongation factor, mitochondrial): fatal mitochondrial disease due to combined oxidative phosphorylation defect type 3 (OMIM:610505, 2/2)
- NFS1 (NFS1 cysteine desulfurase): combined oxidative phosphorylation deficiency 52 (OMIM:619386)
- MPV17 (mitochondrial inner membrane protein MPV17): mitochondrial DNA depletion syndrome 6 (hepatocerebral type) (OMIM:256810, 1/1)
- MT-TL1 (mitochondrially encoded tRNA leucine 1 (UUA/G)): Hypertrophic cardiomyopathy with kidney anomalies due to mitochondrial DNA mutation (ORPHA:324525, occasional)
- FDXR (ferredoxin reductase): multiple mitochondrial dysfunctions syndrome 9B (OMIM:620887, 2/4)
- IARS2 (isoleucyl-tRNA synthetase 2, mitochondrial): Leigh syndrome (ORPHA:506, occasional)
- DGUOK (deoxyguanosine kinase): mitochondrial DNA depletion syndrome 3 (hepatocerebral type) (OMIM:251880)
- LYRM7 (LYR motif containing 7): mitochondrial complex III deficiency nuclear type 8 (OMIM:615838, 3/6)
- GFM1 (G elongation factor mitochondrial 1): hepatoencephalopathy due to combined oxidative phosphorylation defect type 1 (OMIM:609060, 1/1)
- BOLA3 (bolA family member 3): multiple mitochondrial dysfunctions syndrome 2 (OMIM:614299, 1/1)
- MRPS22 (mitochondrial ribosomal protein S22): hypotonia with lactic acidemia and hyperammonemia (OMIM:611719, 1/1)
- TIMM22 (translocase of inner mitochondrial membrane 22): combined oxidative phosphorylation deficiency 43 (OMIM:618851, 1/1)
- UQCC2 (ubiquinol-cytochrome c reductase complex assembly factor 2): mitochondrial complex III deficiency nuclear type 7 (OMIM:615824, 1/1)
- UQCRH (ubiquinol-cytochrome c reductase hinge protein): mitochondrial complex III deficiency, nuclear type 11 (OMIM:620137, 2/2)
- FBXL4 (F-box and leucine rich repeat protein 4): mitochondrial DNA depletion syndrome 13 (OMIM:615471, 15/36)
- ATP5F1A (ATP synthase F1 subunit alpha): combined oxidative phosphorylation deficiency 22 (OMIM:616045, 2/2)
- GFM2 (GTP dependent ribosome recycling factor mitochondrial GFM2): combined oxidative phosphorylation deficiency 39 (OMIM:618397, 2/2)
- RARS2 (arginyl-tRNA synthetase 2, mitochondrial): pontocerebellar hypoplasia type 6 (OMIM:611523, 1/3)
- COQ4 (coenzyme Q4): neonatal encephalomyopathy-cardiomyopathy-respiratory distress syndrome (OMIM:616276, 2/3)
- CHCHD10 (coiled-coil-helix-coiled-coil-helix domain containing 10): autosomal dominant mitochondrial myopathy with exercise intolerance (OMIM:616209, 2/2)
- CYC1 (cytochrome c1): mitochondrial complex III deficiency nuclear type 6 (OMIM:615453, 2/2)
- MIEF2 (mitochondrial elongation factor 2): combined oxidative phosphorylation deficiency 49 (OMIM:619024, 1/1)
- TRMT10C (tRNA methyltransferase 10C, mitochondrial RNase P subunit): combined oxidative phosphorylation defect type 30 (OMIM:616974, 1/2)
- MTO1 (mitochondrial tRNA translation optimization 1): mitochondrial hypertrophic cardiomyopathy with lactic acidosis due to MTO1 deficiency (OMIM:614702, 1/3)
- UQCRB (ubiquinol-cytochrome c reductase binding protein): mitochondrial complex III deficiency nuclear type 3 (OMIM:615158, 1/1)
- BCS1L (BCS1 ubiquinol-cytochrome c reductase complex chaperone): mitochondrial complex III deficiency nuclear type 1 (OMIM:124000, 2/2)
- SUCLG1 (succinate-CoA ligase GDP/ADP-forming subunit alpha): mitochondrial DNA depletion syndrome 9 (OMIM:245400); Fatal infantile lactic acidosis with methylmalonic aciduria (ORPHA:17, frequent)
- YARS2 (tyrosyl-tRNA synthetase 2): myopathy, lactic acidosis, and sideroblastic anemia 2 (OMIM:613561, 1/1)
